Set: breaks
Species: Homo sapiens
Database: Harmonizome dataset GeneRIF Biological Term Annotations
Set type: biological term
Association: gene-biological term associations from literature-supported statements describing functions of genes
Measurement: association by literature curation

Genes (179):
ADM, AGO2, AICDA, AKT1, ALKBH2, APC, APLF, APOB, APTX, ATAD5, ATM, ATMIN, ATR, AURKA, BAZ1A, BCCIP, BCL2, BCL6, BLM, BMI1, BRCA1, BRCA2, CCL2, CCL21, CCNA2,
CCND1, CDC25A, CDKN1A, CDKN2A, CDKN2B, CDT1, CENPA, CHEK1, CHEK2, CSNK2B, CUL4A, CUL4B, CYP1B1, CYP2E1, DCLRE1B, DCLRE1C, DDA1, DDB2, DDX1, DNASE1L3, E2F1, ERCC1, ERCC2, ERCC4, ERCC5,
ERCC6, ERG, ESR1, EXO1, F8, FANCC, FANCD2, FANCG, FANCM, FAS, FBH1, FHIT, FRA16D, FRA1E, GSTT1, H2AC18, H2AX, H2AZ1, H2BC26, H4C16, HERC2, HMGA2, HNRNPU, HNRNPUL1, HNRNPUL2,
HTT, IFNB1, IL1B, KAT5, KMT2A, LIG1, LIG4, LMNA, LYN, MACROH2A1, MAPK1, MAPK3, MCM4, MCPH1, MDC1, MIR18A, MIR200C, MLLT3, MRE11, MSH2, MSH6, MTA1, MUS81, MYC, NBN,
NFKB1, NHEJ1, NOS2, NR4A1, NRG1, NTHL1, NTM, NTRK1, NTRK2, OAZ1, OGG1, ORC1, PARP1, PARP3, PCNA, PIK3CA, PNKP, POLB, POLH, POLL, POLR2A, PRKDC, PRNP, PSME4, RAB11FIP5,
RAC1, RAD17, RAD50, RAD51, RAD52, RAG1, RBBP8, RBX1, RECQL4, RECQL5, RNF168, RNF8, RPA1, RPA2, SAFB, SETX, SLC31A1, SMC5, SMC6, SOCS1, SRSF1, SSBP1, STK11, SUMO1, SUPT16H,
TCOF1, TDG, TDP1, TERF2, TERT, THOC1, TLK1, TLK2, TMPRSS2, TOP1, TOP2A, TP53, TP53BP1, TPMT, TRAF3, TRIM28, TRRAP, UBA1, UIMC1, UNG, WRN, XPA, XPC, XRCC1, XRCC3,
XRCC4, XRCC5, XRCC6, YBX1
